# deoxyribonucleoside triphosphate catabolic process

Organism: Saccharomyces cerevisiae S288C
Source: Gene Ontology annotations
Aspect: biological process
Evidence codes: IEA electronic annotation

The chemical reactions and pathways resulting in the breakdown of a deoxyribonucleoside triphosphate, a compound consisting of a nucleobase linked to a deoxyribose sugar esterified with triphosphate on the sugar.

Genes annotated directly (1):
- HAM1 (nucleoside triphosphate pyrophosphohydrolase HAM1): involved in, IEA

Further genes annotated to more specific terms (1):
- DUT1 (bifunctional dITP/dUTP diphosphatase)

Identifier: GO:0009204
Synonyms: deoxyribonucleoside triphosphate breakdown; deoxyribonucleoside triphosphate catabolism; deoxyribonucleoside triphosphate degradation
Parent terms: is a nucleotide catabolic process; is a deoxyribonucleoside triphosphate metabolic process; is a deoxyribose phosphate catabolic process
Child terms with annotated genes: dITP catabolic process (1); dUTP catabolic process (1)
